Organism: Homo sapiens
Source: Enrichr library Rare Diseases AutoRIF Gene Lists
Set type: genes associated with a disease
Resource: https://amp.pharm.mssm.edu/geneshot/

Genes (90):
- ACE (angiotensin I converting enzyme)
- ACTG1 (actin gamma 1)
- AFP (alpha fetoprotein)
- AGA (aspartylglucosaminidase)
- AGTR2 (angiotensin II receptor type 2)
- ANG (angiogenin)
- ATF4 (activating transcription factor 4)
- ATF6 (activating transcription factor 6)
- ATG16L1 (autophagy related 16 like 1)
- ATR (ATR checkpoint kinase)
- BAD (BCL2 associated agonist of cell death)
- BAX (BCL2 associated X, apoptosis regulator)
- BCL2L11 (BCL2 like 11)
- C3 (complement C3)
- C5 (complement C5)
- C6 (complement C6)
- C7 (complement C7)
- CASP3 (caspase 3)
- CASP8 (caspase 8)
- CBLIF (cobalamin binding intrinsic factor)
- CBS (cystathionine beta-synthase)
- CCL2 (C-C motif chemokine ligand 2)
- CD14 (CD14 molecule)
- CD4 (CD4 molecule)
- CD40 (CD40 molecule)
- CD83 (CD83 molecule)
- CFL1 (cofilin 1)
- CFP (complement factor properdin)
- CGA (glycoprotein hormones, alpha polypeptide)
- CIC (capicua transcriptional repressor)
- CLC (Charcot-Leyden crystal galectin)
- CR1 (complement C3b/C4b receptor 1 (Knops blood group))
- CRP (C-reactive protein)
- CXCL2 (C-X-C motif chemokine ligand 2)
- CXCL8 (C-X-C motif chemokine ligand 8)
- DDIT3 (DNA damage inducible transcript 3)
- DSE (dermatan sulfate epimerase)
- EED (embryonic ectoderm development)
- EGFR (epidermal growth factor receptor)
- EMB (embigin)
- FBXO32 (F-box protein 32)
- FOXO3 (forkhead box O3)
- GAP43 (growth associated protein 43)
- HP (haptoglobin)
- IFNG (interferon gamma)
- IL10 (interleukin 10)
- INHA (inhibin subunit alpha)
- INS (insulin)
- KIT (KIT proto-oncogene, receptor tyrosine kinase)
- LCK (LCK proto-oncogene, Src family tyrosine kinase)
- LEPR (leptin receptor)
- LOX (lysyl oxidase)
- MAL (mal, T cell differentiation protein (MAL blood group))
- MARS1 (methionyl-tRNA synthetase 1)
- MBP (myelin basic protein)
- MIP (major intrinsic protein of lens fiber)
- MPO (myeloperoxidase)
- MTOR (mechanistic target of rapamycin kinase)
- MYOD1 (myogenic differentiation 1)
- NMS (neuromedin S)
- NOD2 (nucleotide binding oligomerization domain containing 2)
- NOS2 (nitric oxide synthase 2)
- NTM (neurotrimin)
- P4HA1 (prolyl 4-hydroxylase subunit alpha 1)
- PAX7 (paired box 7)
- PGC (progastricsin)
- PIP (prolactin induced protein)
- PIR (pirin)
- PLOD1 (procollagen-lysine,2-oxoglutarate 5-dioxygenase 1)
- PLOD3 (procollagen-lysine,2-oxoglutarate 5-dioxygenase 3)
- PRKN (parkin RBR E3 ubiquitin protein ligase)
- PTGS2 (prostaglandin-endoperoxide synthase 2)
- RAG2 (recombination activating 2)
- RHO (rhodopsin)
- RICTOR (RPTOR independent companion of MTOR complex 2)
- RRH (retinal pigment epithelium-derived rhodopsin homolog)
- SLC11A1 (solute carrier family 11 member 1)
- SPX (spexin hormone)
- SRC (SRC proto-oncogene, non-receptor tyrosine kinase)
- STH (saitohin)
- STMN1 (stathmin 1)
- TANK (TRAF family member associated NFKB activator)
- TERT (telomerase reverse transcriptase)
- TG (thyroglobulin)
- TLR2 (toll like receptor 2)
- TLR4 (toll like receptor 4)
- TNF (tumor necrosis factor)
- TRIM63 (tripartite motif containing 63)
- TRPV1 (transient receptor potential cation channel subfamily V member 1)
- WASL (WASP like actin nucleation promoting factor)

Set: Buruli ulcer
